# PD231524

Organism: Homo sapiens
Source: Probes & Drugs

Targets (4):
- LMNA (lamin A/C): biochemical pActivity 4.5
- MAPT (microtubule associated protein tau): biochemical pActivity 6.75
- POLB (DNA polymerase beta): biochemical pActivity 4.45
- TP53 (tumor protein p53): biochemical pActivity 5.0
